NANOG (Nanog homeobox)
Homo sapiens, DoRothEA

Confidence scale: A (highest, curated) to E (lowest, predicted from motifs or co-expression)

Confidence C, negative mode of regulation (5):
- LAMB1 (laminin subunit beta 1)
- CDC25A (cell division cycle 25A)
- CDX2 (caudal type homeobox 2)
- CDK6 (cyclin dependent kinase 6)
- GATA4 (GATA binding protein 4)

Confidence C, positive mode of regulation (44):
- CADPS (calcium dependent secretion activator)
- SORCS1 (sortilin related VPS10 domain containing receptor 1)
- CDKAL1 (CDKAL1 threonylcarbamoyladenosine tRNA methylthiotransferase)
- ADGRV1 (adhesion G protein-coupled receptor V1)
- CNTNAP2 (contactin associated protein 2)
- EPB41L3 (erythrocyte membrane protein band 4.1 like 3)
- LIMCH1 (LIM and calponin homology domains 1)
- NRXN3 (neurexin 3)
- TCF4 (transcription factor 4)
- FAT1 (FAT atypical cadherin 1)
- POU5F1 (POU class 5 homeobox 1)
- CDH18 (cadherin 18)
- MED12L (mediator complex subunit 12L)
- GCNT2 (glucosaminyl (N-acetyl) transferase 2 (I blood group))
- IGF2BP3 (insulin like growth factor 2 mRNA binding protein 3)
- PRR16 (proline rich 16)
- TACC2 (transforming acidic coiled-coil containing protein 2)
- RNF38 (ring finger protein 38)
- ADGRL2 (adhesion G protein-coupled receptor L2)
- RUNX1T1 (RUNX1 partner transcriptional co-repressor 1)
- BCAR3 (BCAR3 adaptor protein, NSP family member)
- CACHD1 (cache domain containing 1)
- HDAC9 (histone deacetylase 9)
- DENND2B (DENN domain containing 2B)
- MPPED2 (metallophosphoesterase domain containing 2)
- TIAM2 (TIAM Rac1 associated GEF 2)
- RABGAP1L (RAB GTPase activating protein 1 like)
- PATJ (PATJ crumbs cell polarity complex component)
- SYNE2 (spectrin repeat containing nuclear envelope protein 2)
- GPC6 (glypican 6)
- KDR (kinase insert domain receptor)
- SHROOM3 (shroom family member 3)
- DLG2 (discs large MAGUK scaffold protein 2)
- CPNE4 (copine 4)
- NBEA (neurobeachin)
- SNRPN (small nuclear ribonucleoprotein polypeptide N)
- JMJD1C (jumonji domain containing 1C)
- VPS13A (vacuolar protein sorting 13 homolog A)
- CCND1 (cyclin D1)
- ATXN7L1 (ataxin 7 like 1)
- PALM2AKAP2 (PALM2 and AKAP2 fusion)
- LDB2 (LIM domain binding 2)
- L1TD1 (LINE1 type transposase domain containing 1)
- MAGI2 (membrane associated guanylate kinase, WW and PDZ domain containing 2)
